Organism: Caenorhabditis elegans
Source: WormEnrichr library GO Biological Process AutoRIF Predicted zscore
Set type: genes predicted for the term from their co-expression with genes already linked to it

Genes (200):
abcf-3, AC3.5, acdh-9, ace-2, acl-7, aco-2, acs-14, acs-5, act-5, acy-3, adah-1, adsl-1, adss-1, adt-2, alh-1, alh-11, alh-3, alh-4, alh-5, alh-6, alp-1, ampd-1, amt-4, arrd-14, asb-2,
atn-1, azin-1, B0303.11, best-14, C04E12.4, C18B2.5, cah-3, catp-7, cct-7, clu-1, col-166, coq-1, coq-8, cox-15, cpna-1, cpr-5, cpz-2, cri-3, csq-1, ctsa-2, ctsa-3.1, cyc-1, daf-9, dap-3, dhcr-24,
dhs-24, dhs-28, dlat-1, dlk-1, dlst-1, dnbp-1, dpyd-1, drh-2, ears-1, ech-5, eelo-2, etfa-1, exc-15, F07A11.4, F09B12.3, F09E5.3, F28C1.3, F32B5.6, F46B6.6, F46G10.2, F52C9.3, F53B3.6, F54D5.7, F59E12.16, fars-3,
fask-1, faxc-2, fbxl-1, gas-1, gcst-1, gdh-1, gfm-1, glt-1, gmps-1, gob-1, gon-2, got-1.2, gpd-2, gta-1, gyg-1, haf-4, haf-9, hir-1, hmgs-1, hpd-1, hpo-34, iars-1, iars-2, ifb-2, immt-1,
ipgm-1, itx-1, K02D10.1, K02F3.2, K09G1.1, K10C3.5, kdin-1, kgb-1, let-630, lfe-2, lpin-1, mab-31, math-26, mlc-1, mma-1, mpst-1, mrp-1, mrpl-22, mrpl-37, mrps-18C, mrps-27, mrps-30, mrps-5, mthf-1, myrf-1,
ncr-1, ncx-1, ncx-2, nep-17, nep-22, nfs-1, nhl-1, nhr-130, nhr-14, nrfl-1, ogdh-1, oxa-1, pan-1, pcp-3, pdhb-1, pes-7, pgm-1, pgm-2, pgp-9, phb-1, plc-2, pld-1, ppm-2, pyc-1, pyp-1,
R07E3.1, rack-1, rpl-19, rpl-6, rskn-2, scav-1, sdha-1, sek-1, sir-2.2, slc-25A37, slc-36.2, smp-2, snf-3, spig-11, spl-1, sptl-1, suox-1, T08B1.1, T12D8.9, tag-151, tald-1, timm-23, tkt-1, tmem-135, tomm-70,
tpi-1, tps-1, trak-1, tric-1B.1, trpp-8, tufm-1, tufm-2, tyr-1, unc-83, vars-1, vha-11, vha-6, wars-1, xdh-1, Y116A8C.27, Y15E3A.4, Y37E3.17, Y54E10A.11, Y54F10AM.8, Y69A2AR.18, Y70G10A.3, Y71G10AR.4, ZC190.4, ZK121.2, ztf-17

Gene set: mitochondrial protein processing (GO:0034982)
